Organism: Homo sapiens
Source: DoRothEA
Confidence scale: A (highest, curated) to E (lowest, predicted from motifs or co-expression)

Confidence C, negative mode of regulation (1):
MMP9

Confidence C, positive mode of regulation (21):
JUP, MON1B, ZSCAN25, RERE, RFWD3, SAP130, NRL, NUP214, DNMT3B, HNRNPUL1, RFX1, CHD8, ARHGEF1, BCAS3, NFYC, ZNF213, ZNF768, SOD2, SCAF8, USP16, MIA3

Transcription factor: SP2 (Sp2 transcription factor)
